# ostium secundum atrial septal defect

Organism: Mus musculus (genes given as human orthologs)
Source: Harmonizome dataset MPO Gene-Phenotype Associations
Set type: phenotype
Association: gene-phenotype associations from phenotyping studies of knockout mice
Measurement: association by various assays depending on phenotype

A kind of atrial septum defect arising from an enlarged foramen ovale, inadequate growth of the septum secundum, or excessive absorption of the septum primum. (Human Phenotype Ontology, HP_0001684)

Genes (9):
FBLN1, HEY2, RYR1, PDS5B, NTRK3, SOS1, NOS3, DNAH5, NTF3

Link: http://www.informatics.jax.org/searches/Phat.cgi?id=MP:0010405
